GO term: regulation of secretion of lysosomal enzymes
Species: Mus musculus
Database: Gene Ontology annotations
Description: Any process that modulates the rate, frequency or extent of secretion of lysosomal enzymes, the controlled release of lysosomal enzymes by a cell.
Identifier: GO:0090182
Parent terms: is a regulation of protein secretion
Regulates: regulates secretion of lysosomal enzymes
Child terms with annotated genes: positive regulation of secretion of lysosomal enzymes (1); negative regulation of secretion of lysosomal enzymes (2)
Aspect: biological process
Evidence codes: IEA electronic annotation

Genes annotated directly (2):
- Nr1h2 (nuclear receptor subfamily 1, group H, member 2): involved in, IEA
- Nr1h3 (nuclear receptor subfamily 1, group H, member 3): involved in, IEA

Further genes annotated to more specific terms (1):
- Idua (iduronidase, alpha-L)
